Organism: Xenopus tropicalis
Source: Alliance of Genome Resources disease annotations
Evidence codes: IEA electronic annotation

Associated genes (2):
- cyp4f2 (cytochrome P450 family 4 subfamily F member 2): implicated via orthology, IEA based on CYP4F22 (Hsa)
- cyp4f22 (cytochrome P450 family 4 subfamily F member 22): implicated via orthology, IEA based on CYP4F22 (Hsa)

Disease: autosomal recessive congenital ichthyosis 5
An autosomal recessive congenital ichthyosis characterized by fine white or greyish-white scales, hyperkeratosis, moderate acanthosis, and moderate parakeratosis that has material basis in homozygous mutation in the CYP4F22 gene on chromosome 19p13.
Identifier: DOID:0060714
Synonyms: ARCI5; autosomal recessive congenital nonlamellar and nonerythrodermic ichthyosis; CYP4F22-RELATED CONDITION; ichthyosis congenita 3; ichthyosis congenita III; lamellar ichthyosis 3
Parent terms: is a autosomal recessive congenital ichthyosis
